Organism: Schizosaccharomyces pombe
Source: PomBase single-locus phenotype annotations

Genes whose perturbation gives this phenotype (2):
- orc2 (origin recognition complex subunit Orc2): orp2-T3D (amino_acid_mutation, Not assayed or wild type, Plasmid maintenance assay) PMID:11486016
- orc5 (origin recognition complex subunit Orc5): orc5-H19 (amino_acid_mutation, Not assayed or wild type, cell growth assay) PMID:18414064

Phenotype: normal plasmid loss
A cell phenotype in which plasmids are lost at the same frequency as in wild-type cells. Plasmid loss occurs when one or both daughter cells do not inherit copies of a plasmid from the mother cell, and may result from failure of plasmid replication or segregation.
Identifier: FYPO:0001790
Parent terms: is a cell phenotype; is a normal vegetative phenotype
